Organism: Homo sapiens
Source: TFLink, small- and large-scale evidence

Targets (4):
C11orf68 DRAP1 RBM17 SLC39A3

Transcription factor: ZNF221 (zinc finger protein 221)
